Compound: PD089376
Species: Homo sapiens
Database: Probes & Drugs

Targets (4):
- SLC6A2 (solute carrier family 6 member 2): cellular pActivity 7.34
- KCNH2 (potassium voltage-gated channel subfamily H member 2): biochemical pActivity 5.69
- SLC6A4 (solute carrier family 6 member 4): cellular pActivity 7.62
- CYP2D6 (cytochrome P450 family 2 subfamily D member 6 (gene/pseudogene)): biochemical pActivity 5.48
